Organism: Homo sapiens
Source: Enrichr library Rummagene signatures
Set type: gene sets mined from supplementary tables of open-access papers
Resource: https://rummagene.com/

Labelled down (641):
AASDH, ABCA8, ABHD14A, ABHD17C, ACTG1, ADAMTS15, ADRB1, AEBP1, AGPAT1, AHSA1, AKAIN1, AKAP1, AKR1B10, AKR1B15, ALDH1A3, ALDH3A1, ANAPC11, ANG, ANK2, ANKH, ARC, ARPC1A, ASCC3, ATAD3A, ATAD3B,
ATAD3C, ATP5F1E, ATP5F1EP2, AUP1, AVEN, B3GAT1, B3GLCT, B4GALT3, BANF1, BCAT2, BCL7C, BMPER, BOP1, BORCS8, BRI3, BRK1, C1QTNF7, C2CD2, C7, CAMTA1, CAPNS1, CASKIN2, CAVIN1, CBR3, CCL19,
CCL8, CCNL1, CCT3, CCT4, CCT7, CCZ1, CCZ1B, CD151, CD200, CD59, CDR2, CENPV, CERKL, CERS2, CFAP20, CFAP68, CFDP1, CHAC2, CHCHD5, CHMP4B, CHMP4BP1, CHORDC1, CHPT1, CHTOP, CIB2,
CKAP4, CLIC1, CLIP2, CMSS1, CNIH1, CNKSR1, CNOT12, CNTNAP4, COLEC11, COMMD1, COMMD6, COPS9, COTL1, COX17, COX20, CRIP1, CRY1, CSF1, CTDNEP1, CTDSP1, CTF1, CTLA4, CX3CL1, CYP27B1, CYP2C18,
CYP2C19, CYP2C9, CYSTM1, DAD1, DCPS, DCTPP1, DDAH2, DDX31, DLC1, DNAJB1, DNAJB2, DNAJC14, DNLZ, DOK5, DPH3, DPH3P1, DPH5, DPP6, DPT, DRC12, DSE, DUSP6, DUSP8, DYNC1I1, DYNC2I2,
ECSIT, EDF1, EEF1A1, EEF1A1P5, EEF1AKMT1, EEF1B2, EEF1D, EEF1G, EFEMP1, EFEMP2, EFS, EIF1, EIF3D, EIF3G, EIF3I, ELAC1, EMD, EMG1, ENSA, ERBB2, ERGIC1, ERICH5, ESM1, ETHE1, FABP4,
FAM149B1, FAM161B, FAM171A1, FAM50A, FAU, FBL, FBLN7, FBXL7, FCGR2A, FFAR3, FHL2, FKBP4, FKRP, FLII, FLOT1, FMO2, FMO3, FN3KRP, FOXF2, FOXP1, FRA10AC1, FST, FTH1, FTSJ1, FUT1,
FXR2, FYN, FZD8, GABARAPL1, GABARAPL3, GAR1, GAREM1, GARIN4, GDI1, GLRX, GNAS, GNAT1, GOLGA3, GPN3, GPR42, GPX3, GRAMD2B, GRB14, GREM1, GSTP1, GTPBP2, H2BC5, HABP4, HAMP, HCAR2,
HCAR3, HINT1, HNRNPA1, HNRNPA1L2, HNRNPA1L3, HNRNPL, HNRNPU, HOMER1, HOXD8, HOXD9, HSP90AB1, HSP90AB3P, HSP90B1, HSP90B2P, HSPA1A, HSPA1B, HSPA1L, HSPA5, HSPD1, HSPH1, HTRA2, HYOU1, ID2, IDNK, IER2,
IER3IP1, IFNGR2, IGFBP4, IGLL1, IGLL5, IL2RB, ILK, IMPA2, IMPDH2, INAFM1, INHBB, IQCB1, IRX6, ISM1, IWS1, JCHAIN, JOSD1, KCNA4, KCNS3, KCTD1, KDELR1, KIF7, KIFAP3, KLC2, KLF11,
KLHL13, KLRB1, KRT1, KRT10, KRT8, KRTCAP2, KSR2, LAGE3, LAMA4, LAMC2, LAMP1, LCN10, LDLR, LENG1, LEPR, LGALS1, LGI1, LIG4, LITAF, LMAN2, LMNA, LMNB1, LMO3, LMOD1, LRATD1,
LTBP2, LYRM4, MACIR, MAF1, MAFF, MAGOHB, MANBAL, MANF, MAP3K10, MAP7D3, MAPRE3, MATN2, MB, MB21D2, MCUR1, MEAF6, MEST, METAP1, METTL9, MFGE8, MICOS10, MRPL17, MRPL18, MRPL24, MRPL27,
MRPL52, MRPL54, MSL2, MTERF3, MTHFD1L, MTURN, MUC16, MYDGF, MYL12A, MYL12B, MYOM2, MYPOP, MZB1, NAA11, NACA, NDN, NDUFAF2, NDUFAF8, NELFE, NENF, NES, NFKB1, NFYA, NHP2, NKG7,
NMI, NOCT, NOLC1, NOP2, NOPCHAP1, NUDT3, NUP62, NUS1, NUTF2, OST4, OTUD1, P4HA3, PA2G4, PAPPA, PAPSS2, PARK7, PBXIP1, PCBP1, PCID2, PCMT1, PCOLCE2, PCSK1, PDAP1, PDCD2L, PDCL3,
PDGFA, PDIA6, PDLIM3, PEA15, PEG3, PEPD, PFDN5, PGRMC1, PIGF, PIGU, PIM1, PKDCC, PKNOX1, PLA2G2A, PLAAT1, PLAC8, PLEKHG2, PLIN2, PLP2, PM20D1, PMVK, PNMA1, POLD2, POLR2F, POLR2J,
POLR2J2, POLR2J3, POMGNT1, PPA1, PPID, PPIL1, PPIL6, PPP1R17, PPP1R36, PPP2CB, PRDX4, PRKCSH, PRMT1, PROKR1, PRPF19, PRR5L, PSMB6, PSMB7, PSMC3IP, PSME1, PSME2, PSPH, PTGES3, PTGIR, PTMA,
PTMS, PTOV1, PTPN2, RACK1, RAD23A, RANGAP1, RANGRF, RASSF1, RBM10, RBM14, RBM14-RBM4, RBM18, RBM6, RCN1, RFK, RFNG, RHOC, RHOG, RIC8A, RNASE4, RNF130, RPL10A, RPL11, RPL12, RPL14,
RPL15, RPL18, RPL18A, RPL19, RPL22, RPL22L1, RPL23A, RPL24, RPL26, RPL26L1, RPL27, RPL27A, RPL28, RPL29, RPL3, RPL30, RPL31, RPL32, RPL34, RPL35A, RPL36, RPL36A, RPL36AL, RPL37, RPL37A,
RPL37AP8, RPL38, RPL39, RPL4, RPL5, RPL6, RPL7, RPL7A, RPL9, RPLP0, RPLP0P6, RPLP1, RPS10, RPS11, RPS12, RPS13, RPS15A, RPS16, RPS19, RPS21, RPS25, RPS26, RPS26P11, RPS27, RPS27A,
RPS28, RPS29, RPS3, RPS3A, RPS4X, RPS5, RPS6, RPS7, RPS8, RPS9, RPSA, RPSA2, RRAS, RRAS2, RRP7A, RRP7BP, RUBCNL, S100A10, S100A13, S100A3, S100A6, SACS, SDF2, SDSL, SEC23B,
SEC61B, SELENOK, SELENOT, SEMA4F, SERPINE2, SERPINH1, SERTAD1, SF3B4, SFPQ, SFRP1, SFXN4, SHISAL1, SIM2, SINHCAF, SIX2, SLC13A5, SLC1A5, SLC25A43, SLC27A4, SLC4A2, SLCO5A1, SLFNL1, SMAGP, SMIM19, SMIM9,
SMPDL3B, SMYD5, SNAP47, SNCG, SNU13, SNX10, SPR, SPRYD7, SRF, SRI, SRM, SRPX, SRRM3, SRSF7, SSR2, SSR4, ST6GALNAC6, STARD3NL, STIP1, STON1, STON1-GTF2A1L, STT3A, STYXL1, SUGT1, SUMF1,
SUMO2, SVBP, SYDE2, TAF12, TAF7, TAGLN, TALDO1, TCEANC, TCF15, TCIM, TCL1A, TCOF1, TGFB1I1, THAP2, THBS1, TIMM22, TLCD3A, TMBIM1, TMED9, TMEM116, TMEM216, TMEM232, TMEM256, TMEM258, TMEM39B,
TMSB10, TNFRSF10A, TNFRSF10B, TNFRSF10C, TNFRSF10D, TNFRSF11B, TNFRSF13B, TNFSF14, TNIP2, TNNT3, TOMM5, TOMM7, TOP1MT, TOR3A, TP53, TPBG, TPBGL, TPM4, TPT1, TPT1P8, TRAF2, TRAF6, TRIB1, TSEN34, TSLP,
TSPAN31, TST, TTC27, TTLL12, TUBA1A, TUBA1B, TUBB6, TXN, TXNL4A, UBA52, UBE2D2, UBE2M, UBL5, UBQLN4, ULBP1, ULBP2, ULBP3, UNC5B, UTP6, UXT, VASP, VCAM1, VEGFC, VIM, WBP2,
WTIP, YBX1, YBX3, YWHAH, YWHAQ, ZBTB12, ZC3HAV1, ZFHX2, ZFP36L1, ZNF239, ZNF274, ZNF329, ZNF436, ZNF557, ZNF558, ZSCAN21

Gene list: PMC8262372-jciinsight-6-145346-s014.xlsx-DOWN genes-Table 1B Refseq Genes Downregulated In IIH SC Adipose Tissue At P 0 05
Study: PMC8262372
